GO term: HRI-mediated signaling
Species: Gallus gallus
Database: Gene Ontology annotations
Description: A series of reactions in which a signal is passed on to downstream proteins within the cell via HRI (also known as EIF2AK1), an intracellular protein kinase that is activated by stress signals, such as heme deficiency, oxidative stress, osmotic shock, mitochondrial dysfunction and heat shock.
Identifier: GO:0140468
Synonyms: EIF2AK1-mediated signaling
Parent terms: is a integrated stress response signaling
Aspect: biological process
Evidence codes: IBA biological aspect of ancestor; IEA electronic annotation

Genes annotated directly (1):
- DELE (death ligand signal enhancer): involved in, IBA

Genes annotated directly: involved in, IEA (5):
- ATF4 (activating transcription factor 4)
- EIF2S1 (eukaryotic translation initiation factor 2 subunit alpha)
- OMA1 (OMA1 zinc metallopeptidase)
- EIF2AK1 (eukaryotic translation initiation factor 2 alpha kinase 1)
- UBR4 (ubiquitin protein ligase E3 component n-recognin 4)
